hsa-miR-340-3p
Homo sapiens, Harmonizome dataset MiRTarBase microRNA Targets

Link: http://mirtarbase.mbc.nctu.edu.tw/php/detail.php?mirtid=MIRT043848
Set type: microRNA
Association: target gene-microRNA associations from low-throughput or high-throughput microRNA targeting studies
Measurement: association by data aggregation

Genes (11):
- BPGM (bisphosphoglycerate mutase)
- EEF1A1 (eukaryotic translation elongation factor 1 alpha 1)
- EIF3L (eukaryotic translation initiation factor 3 subunit L)
- EP400 (E1A binding protein p400)
- GGCT (gamma-glutamylcyclotransferase)
- HYPK (huntingtin interacting protein K)
- KRT15 (keratin 15)
- MGST2 (microsomal glutathione S-transferase 2)
- MRPL12 (mitochondrial ribosomal protein L12)
- PPP2CA (protein phosphatase 2 catalytic subunit alpha)
- YWHAZ (tyrosine 3-monooxygenase/tryptophan 5-monooxygenase activation protein zeta)
